# Brain - Frontal Cortex (BA9) Male 70-79

Organism: Homo sapiens
Source: Enrichr library GTEx Tissues V8 2023
Set type: genes expressed above or below average in a tissue or tissue sample
Resource: https://gtexportal.org/home/

Up-regulated or higher (100):
ADGRA1, AGBL4, AK5, ANKRD24, BHLHA9, BRINP2, CABP1, CAMK1G, CBLN2, CCK, CHN1, CLEC2L, CNTNAP2, COL26A1, CREG2, CRYGA, CTNNA2, DLGAP1, DPP10, EIF4E1B, ELAVL4, EMX1, ENC1, FAM163B, FAM81A,
FOXD4L3, FOXD4L6, FOXG1, FSTL4, FXYD7, GABBR2, GRIA3, HAPLN4, HCN1, HECW1, HTR2A, HTR3B, KCNB2, KCNC2, KCNH5, KCNS1, KCNS2, KCNV1, KIF5A, LCN15, LINGO1, LMO4, LRFN2, LRFN5, MAPK10,
MCF2L2, MGAT5B, MPPED1, NAGPA, NANOS3, NAP1L2, NECAB1, NEFL, NEFM, NELL1, NELL2, NEUROD6, NPBWR2, NRGN, OLFM1, OLFM3, OPRD1, OR14I1, PDE6H, PLEKHM2, PNMA3, PNMA6A, POU6F2, PRKAR1B, PTH2R,
PTPRT, RAB3A, RGS4, RHBDL3, RIMS3, RNF208, RORB, RPH3A, RXFP1, SERPINI1, SLC39A12, SLITRK1, SNCB, SOHLH1, STX1A, SULT4A1, SYN1, SYT1, TAGLN3, TBR1, TESPA1, TMEM132D, VAMP1, VSNL1, ZNF365
